Compound: Desidustat
Species: Homo sapiens
Database: Probes & Drugs

Targets (5):
- KDM8 (lysine demethylase 8 (putative)): biochemical pActivity 4.32
- EGLN1 (egl-9 family hypoxia inducible factor 1): biochemical pActivity 5.89
- BBOX1 (gamma-butyrobetaine hydroxylase 1): biochemical pActivity 6.38
- EGLN2 (egl-9 family hypoxia inducible factor 2): inhibitor
- ASPH (aspartate beta-hydroxylase): biochemical pActivity 5.0
